Gene list: tinea favosa
Species: Homo sapiens
Database: Harmonizome dataset DISEASES Text-mining Gene-Disease Association Evidence Scores
Description: A tinea capitis that results_in fungal infection located_in scalp, located_in glabrous skin or located_in nail, has_material_basis_in Ascomycota fungi that belong to a group called dermatophytes and results_in_formation_of scutula, yellowish cup-shaped crusts of dense masses of mycelium and epithelial debris, which develop at the surface of a hair follicle with the shaft in the center of the raised lesion. Removal of these crusts reveals an oozing, moist, red base. Later, atrophy of the skin occurs leaving a cicatricial alopecia and scarring. (Human Disease Ontology, DOID_4336)
Set type: disease
Association: gene-disease associations from automated text-mining of biomedical literature
Measurement: association by text-mining

Genes (4):
RDH11 NLRP3 CARD17P CTSB
